GO term: collagen type XIV trimer
Species: Mus musculus
Database: Gene Ontology annotations
Description: A collagen homotrimer of alpha1(XIV) chains; type XIV collagen triple helices may link sheet-forming or fibrillar collagens to other structures.
Identifier: GO:0005596
Parent terms: is a FACIT collagen trimer
Aspect: cellular component
Evidence codes: IEA electronic annotation; TAS traceable author statement

Genes annotated directly (1):
- Col14a1 (collagen, type XIV, alpha 1): part of, TAS PMID:21421911; IEA
